Organism: Aspergillus nidulans FGSC A4
Source: Gene Ontology annotations
Aspect: biological process
Evidence codes: IBA biological aspect of ancestor; IEA electronic annotation

Genes annotated directly (1):
- ANIA_00271: involved in, IBA; IEA

GO term: dUTP catabolic process
The chemical reactions and pathways resulting in the breakdown of dUTP, deoxyuridine (5'-)triphosphate.
Identifier: GO:0046081
Synonyms: dUTP breakdown; dUTP catabolism; dUTP degradation
Parent terms: is a deoxyribonucleoside triphosphate catabolic process; is a pyrimidine deoxyribonucleoside triphosphate catabolic process; is a pyrimidine deoxyribonucleotide catabolic process; is a dUTP metabolic process
